# HOXA9 (homeobox A9) (part 1 of 2)

Organism: Homo sapiens
Source: GTRD 20.06
Method: at least one ChIP-seq meta-cluster of the factor in the promoter, -1000 to +100 bp from the transcription start site

Bound genes (3632):
AADAT, AASDHPPT, AATF, ABCA10, ABCA12, ABCA9-AS1, ABCB10, ABCB11, ABCE1, ABCF3, ABCG1, ABHD12, ABHD12B, ABHD3, ABI3BP, ABL2, ABRA, AC003092.1, AC003659.1, AC004160.1, AC004477.3, AC004542.1, AC004542.2, AC004832.4, AC004895.1,
AC005160.1, AC005180.2, AC005332.2, AC005632.3, AC005692.2, AC005726.5, AC005730.3, AC005920.4, AC006441.1, AC006581.1, AC007384.1, AC007834.1, AC007879.1, AC007998.4, AC008067.1, AC008149.1, AC008632.1, AC008875.1, AC008937.1, AC008972.1, AC009097.3, AC009120.2, AC009127.1, AC009227.2, AC009336.1,
AC009522.1, AC009630.2, AC009720.1, AC009803.3, AC010280.1, AC010307.3, AC010387.1, AC010733.2, AC010834.1, AC011518.1, AC011747.2, AC012055.2, AC012368.1, AC012615.5, AC013394.1, AC013509.1, AC013549.3, AC015802.5, AC016252.1, AC016597.2, AC016738.1, AC016822.1, AC016994.1, AC018521.7, AC018695.4,
AC019197.1, AC020656.1, AC020978.3, AC022167.2, AC022182.1, AC022364.1, AC022395.1, AC022784.6, AC023051.1, AC023137.1, AC023394.1, AC024475.1, AC025754.1, AC026782.1, AC027018.1, AC027277.2, AC027338.2, AC027804.1, AC034206.1, AC034229.4, AC040904.1, AC053503.5, AC055855.1, AC060766.4, AC063948.1,
AC063965.1, AC068057.1, AC068308.1, AC068389.2, AC068620.2, AC068870.1, AC068987.1, AC073133.1, AC073288.2, AC074044.1, AC074050.2, AC074131.1, AC078778.1, AC079305.1, AC079313.2, AC079598.1, AC080013.3, AC084116.1, AC084346.1, AC084781.2, AC084782.3, AC087190.3, AC090044.1, AC090116.1, AC090181.2,
AC090198.1, AC090503.2, AC090518.1, AC090679.2, AC090680.1, AC090772.2, AC090948.2, AC090971.5, AC091185.1, AC091814.1, AC092422.1, AC092611.2, AC092794.1, AC092802.2, AC092925.1, AC093117.1, AC093627.7, AC093810.1, AC096992.2, AC097065.2, AC100774.1, AC100801.1, AC100830.2, AC100871.2, AC103591.3,
AC103702.1, AC103876.1, AC104365.3, AC104389.5, AC104445.1, AC104640.1, AC104653.2, AC104794.5, AC104984.1, AC105389.1, AC106028.5, AC106037.3, AC106052.1, AC106706.1, AC107909.2, AC108482.1, AC109471.1, AC110058.1, AC110792.3, AC112907.1, AC113167.1, AC113398.2, AC114316.1, AC114546.2, AC114763.2,
AC114928.1, AC116348.3, AC120114.2, AC120349.1, AC122683.1, AC123595.2, AC124067.1, AC124067.2, AC124303.1, AC125494.2, AC125494.3, AC130324.3, AC131956.1, AC131971.1, AC132216.1, AC133794.1, AC134349.1, AC135178.4, AC135279.4, AC138932.5, AC243654.3, AC243773.2, AC243960.1, AC253576.2, ACAA2,
ACACA, ACACB, ACAD10, ACAD11, ACAT2, ACOT9, ACOX1, ACSL3, ACTR3, ADAM22, ADAM28, ADAMTS6, ADARB1, ADARB2, ADCY4, ADCY9, ADD1, ADGRF1, ADGRG6, ADGRL2, ADGRL4, ADGRV1, ADIPOR2, ADK, ADORA2B,
ADRA1D, ADSS2, ADTRP, AF111167.1, AF230666.1, AF241728.1, AF274854.1, AFG1L, AGAP11, AGBL2, AGFG1, AGPAT1, AGPAT3, AGPS-DT, AGTPBP1, AHCY, AHCYP7, AHI1, AHSA1, AIF1, AJ009632.2, AJUBA, AK3, AK9, AKAP1,
AKAP13, AKAP2, AKAP6, AKAP7, AKNA, AKNAD1, AKT3-IT1, AL008719.1, AL023284.4, AL024497.1, AL031123.2, AL031668.1, AL031963.1, AL032821.1, AL033379.1, AL034349.1, AL035458.2, AL035658.1, AL049648.1, AL078645.1, AL109930.1, AL117378.2, AL121759.2, AL121761.1, AL133299.1,
AL133445.2, AL133551.1, AL136115.2, AL136298.1, AL137003.2, AL137009.1, AL137804.1, AL138831.2, AL139021.1, AL139383.1, AL139407.1, AL157392.3, AL157396.1, AL157937.1, AL158211.1, AL161756.1, AL161908.2, AL162464.1, AL163192.1, AL352979.2, AL355075.3, AL356055.1, AL356859.1, AL358781.1, AL360091.2,
AL360091.3, AL365273.1, AL365295.1, AL391704.2, AL392048.1, AL392172.1, AL450003.1, AL450344.2, AL450469.1, AL451042.1, AL451085.1, AL513314.1, AL589935.1, AL590867.1, AL591030.1, AL596244.1, AL731577.2, ALB, ALDH18A1, ALDH1A2, ALDOA, ALG14, ALG9, ALKAL1, AMBN,
AMBRA1, AMFR, AMMECR1, AMOT, AMOTL1, AMPD2, AMZ2, ANAPC11, ANAPC13, ANAPC4, ANGEL2, ANGPTL1, ANGPTL5, ANGPTL6, ANGPTL8, ANK3, ANKEF1, ANKIB1, ANKRD10, ANKRD17, ANKRD28, ANKRD34A, ANKRD36BP2, ANKRD36C, ANKRD40,
ANKRD52, ANKRD55, ANKUB1, ANO3, ANO4, ANTXR2, AOAH, AOPEP, AP001011.1, AP001021.3, AP001172.1, AP001172.2, AP001178.3, AP001619.2, AP003119.1, AP005137.2, AP005899.1, AP1G1, AP1M1, AP2A2, AP3M2, AP3S2, APAF1, APBB2, API5,
APIP, APOL3, APOOL, APP, APPL1, APTX, AQP2, ARAP2, ARB2A, ARF4, ARFIP1, ARHGAP10, ARHGAP12, ARHGAP15, ARHGAP21, ARHGAP23, ARHGAP26, ARHGAP28, ARHGAP29, ARHGAP32, ARHGAP33, ARHGAP42, ARHGEF10, ARHGEF26, ARHGEF28,
ARHGEF38, ARID1B, ARID2, ARID4A, ARID4B, ARIH1, ARIH2, ARL4D, ARL6IP6, ARMC6, ARMCX4, ARMH1, ARMH3, ARPC5, ARPP21, ARRDC3-AS1, ART3, ASB14, ASB16-AS1, ASCC1, ASF1B, ASH2L, ASMER1, ASPH, ASPM,
ATAD2B, ATF1, ATF7, ATF7IP, ATG12, ATG2A, ATG3, ATG5, ATG7, ATIC, ATL2, ATM, ATMINP1, ATP11B, ATP11C, ATP13A3, ATP13A4, ATP2A3, ATP2B1, ATP2C1, ATP2C2, ATP5F1B, ATP5PBP8, ATP6AP2, ATP6V0A4,
ATP6V1D, ATP6V1H, ATP7B, ATPAF1, ATRX, ATXN10, ATXN1L, ATXN7, ATXN7L3B, AUTS2, AZI2, AZIN1, AZIN2, B3GALT2, B4GALT5, BAAT, BARX2, BAX, BAZ1A, BAZ2B, BBS2, BBS5, BBX, BCAR3, BCAS3,
BCAT1, BCKDHB, BCL2A1, BCL2L13, BCO1, BEST1, BFSP2-AS1, BHLHE22-AS1, BICRAL, BIRC3, BIRC6, BLK, BLM, BLTP1, BMERB1, BMI1, BMP2K, BMP5, BMPR1A, BMPR1AP1, BMPR1B, BMPR2, BMS1P3, BNIP2, BPI,
BPTF, BRD8, BTBD1, BTBD7, BTBD8, BTRC, BUB1, BUB1B, BX284668.6, BX324167.2, BZW1, BZW1-AS1, BZW2, C11orf58, C14orf119, C14orf39, C14orf93, C15orf62, C19orf81, C1orf105, C20orf141, C22orf46P, C2CD3, C2CD5, C3orf49,
C6, C7, C8orf74, C8orf76, CA1, CAB39, CACHD1, CACNA1A, CACNA2D4, CACNB1, CADM1, CADM1-AS1, CADPS2, CALCOCO1, CALCOCO2, CALR, CAMK2D, CAMTA1, CAPG, CAPN7, CAPRIN1, CAPZA2, CARD8, CARD8-AS1, CASC2,
CASC3, CASK, CASP1, CASP2, CASP5, CASP6, CBFA2T2, CBFB, CBX3P2, CCDC138, CCDC149, CCDC158, CCDC159, CCDC170, CCDC171, CCDC18, CCDC186, CCDC38, CCDC73, CCDC80, CCDC82, CCDC83, CCDC85C, CCDC86, CCDC91,
CCNB1IP1, CCNC, CCND3P2, CCNF, CCNG1, CCNI, CCNY, CCR3, CCSER2, CCT6A, CCT6B, CCT7, CCT8, CD163L1, CD200R1, CD24, CD2AP, CD36, CD47, CD59, CD72, CD83, CD84, CD9, CDC14B,
CDC16, CDC20B, CDC25A, CDC40, CDC42BPA, CDH17, CDH19, CDH2, CDK13, CDK19, CDK4, CDK5RAP1, CDK5RAP3, CDKL3, CDKL5, CDKN1A, CDYL, CEACAM21, CEBPB-AS1, CELF1, CELF2, CENPB, CENPS, CEP104, CEP120,
CEP126, CEP290, CEP295, CEP350, CEP78, CEP83, CEP83-DT, CEP85L, CFAP161, CFAP36, CFAP43, CFAP68, CFAP97, CFDP1, CFL1P1, CFLAR, CFLAR-AS1, CHD1, CHD1L, CHD2, CHD4, CHD9, CHEK1, CHEK2, CHILL1,
CHMP2B, CHN2, CHRM3-AS2, CHRM5, CHRNA1, CHST2, CHSY1, CHTF8, CIC, CIDEB, CIDECP1, CIRBP, CKLF, CKLF-CMTM1, CLASP1, CLASP2, CLCN3, CLDN10, CLDN14-AS1, CLDN4, CLEC2B, CLEC2D, CLECL1P, CLGN, CLIC5,
CLIP1, CLK4, CLNK, CLTC, CLUHP3, CLUL1, CLYBL, CMBL, CMC1P2, CMKLR2, CMTM6, CNEP1R1, CNGA1, CNGA3, CNKSR3, CNOT11, CNOT2, CNOT6L, CNOT8, CNR2, CNRIP1, CNTN2, CNTRL, COA1, COA6,
COBLL1, COCH-AS1, COL17A1, COL21A1, COL5A1, COL5A2, COMMD1, COMMD3, COMMD3-BMI1, COMMD4, COP1, COPRS, COPS2, COPS4, COPS5, COPS7A, COPS8, COPZ1, COQ2, COQ3, COQ5, CORO1C, COX11, COX16, COX5A,
CPEB1, CPEB1-AS1, CPEB2, CPLANE1, CPOX, CPSF2, CPSF3, CPT1A, CPT2, CPXCR1, CRADD, CRADD-AS1, CRAT37, CREB5, CREBBP, CREM, CROCC, CRTC3, CRY1, CRYBG1, CRYGA, CRYGEP, CRYM, CRYZL1, CRYZL2P-SEC16B,
CS, CSDE1, CSGALNACT1, CSNK1A1, CSPP1, CSRNP2, CSRNP3, CSRP2, CSTF2T, CTDSPL2, CTNNA1, CTNNA3, CTNNBL1, CTPS1, CTSB, CTSD, CTSH, CTSS, CUL3, CUX1, CWF19L2, CXCR4, CXorf58, CXXC1, CYB5R2,
CYP2G1P, CYP4V2, CYREN, CYTH1, DACT3, DACT3-AS1, DAPK2, DAZAP1, DCAF11, DCAF15, DCAF6, DCBLD2, DCDC1, DCLRE1C, DCTN1, DCTN6-DT, DCUN1D2, DDHD1, DDX11-AS1, DDX20, DDX42, DDX46, DDX47, DDX5, DDX6,
DDX60L, DEF6, DEFB114, DEGS1, DENND10, DENND4A, DENND5B, DENR, DEPDC1, DEPP1, DESI1, DET1, DFFA, DGCR5, DGLUCY, DHRS9, DHX15, DHX36, DIAPH3, DIP2A-IT1, DIS3L2, DISC1, DISP1, DIXDC1, DLC1,
DLEU2, DLG1, DLG3, DLK2, DLX3, DLX4, DLX6, DMTN, DMXL1, DMXL2, DNAAF11, DNAH12, DNAH14, DNAH8, DNAI3, DNAI7, DNAJB4, DNAJB6, DNAJC11, DNAJC19, DNAJC28, DNAJC8, DNAL1, DNMT3B, DNPEP,
DOCK6, DOCK7, DOK6, DONSON, DOP1A, DPEP2, DPH6, DPH6-DT, DPP8, DPPA3P3, DPPA3P6, DPY19L3, DPY30, DR1, DRC8, DRC9, DST, DTWD1, DUS4L, DUSP11, DUT, DUXAP11, DYM, DYNC1I2, DYNLT4,
DYSF, DZIP1L, E2F3-IT1, EARS2, EBLN2, EBLN3P, ECH1, ECT2, EDNRA, EEF1A1, EEF1AKMT2, EEF1G, EEF1GP7, EFCAB14-AS1, EFCAB3, EFHC1, EFL1, EFNA5, EFTUD2, EGF, EGFLAM, EGLN2, EHBP1, EHD4, EIF2B3,
EIF3E, EIF3H, EIF3J, EIF4B, EIF5, ELAC2, ELAVL2, ELF1, ELF2, ELFN1-AS1, ELK1, ELL, ELMO1, ELMOD3, ELOVL3, ELP3, EML1, ENAH, ENAHP1, ENOX2, ENPP1, ENSG00000111850, ENSG00000115239, ENSG00000120709, ENSG00000139323,
ENSG00000159216, ENSG00000166272, ENSG00000169084, ENSG00000179038, ENSG00000180389, ENSG00000181355, ENSG00000182057, ENSG00000182257, ENSG00000182621, ENSG00000183929, ENSG00000187536, ENSG00000188831, ENSG00000196656, ENSG00000197099, ENSG00000197536, ENSG00000199815, ENSG00000202360, ENSG00000203709, ENSG00000204399, ENSG00000205266, ENSG00000206120, ENSG00000212127, ENSG00000212541, ENSG00000213137, ENSG00000213170,
ENSG00000213604, ENSG00000213755, ENSG00000214244, ENSG00000214264, ENSG00000214369, ENSG00000214890, ENSG00000214900, ENSG00000215158, ENSG00000215905, ENSG00000216324, ENSG00000217067, ENSG00000217078, ENSG00000218180, ENSG00000218582, ENSG00000219491, ENSG00000220130, ENSG00000220204, ENSG00000220725, ENSG00000223516, ENSG00000223562, ENSG00000223745, ENSG00000223749, ENSG00000224063, ENSG00000224157, ENSG00000224162,
ENSG00000224331, ENSG00000224407, ENSG00000224412, ENSG00000224427, ENSG00000224476, ENSG00000224505, ENSG00000224783, ENSG00000225039, ENSG00000225082, ENSG00000225167, ENSG00000225173, ENSG00000225193, ENSG00000225416, ENSG00000225711, ENSG00000225746, ENSG00000225779, ENSG00000225885, ENSG00000225938, ENSG00000225978, ENSG00000225990, ENSG00000226149, ENSG00000226261, ENSG00000226580, ENSG00000226658, ENSG00000226702,
ENSG00000226905, ENSG00000226987, ENSG00000227036, ENSG00000227295, ENSG00000227706, ENSG00000227962, ENSG00000227969, ENSG00000227992, ENSG00000228027, ENSG00000228040, ENSG00000228108, ENSG00000228174, ENSG00000228446, ENSG00000228481, ENSG00000228543, ENSG00000228548, ENSG00000228791, ENSG00000228837, ENSG00000229016, ENSG00000229088, ENSG00000229213, ENSG00000229276, ENSG00000229647, ENSG00000229666, ENSG00000229820,
ENSG00000229989, ENSG00000230021, ENSG00000230067, ENSG00000230068, ENSG00000230155, ENSG00000230237, ENSG00000230313, ENSG00000230331, ENSG00000230533, ENSG00000230535, ENSG00000230630, ENSG00000230671, ENSG00000230731, ENSG00000231099, ENSG00000231310, ENSG00000231544, ENSG00000231715, ENSG00000231764, ENSG00000231884, ENSG00000232208, ENSG00000232504, ENSG00000232546, ENSG00000232594, ENSG00000232687, ENSG00000232734,
ENSG00000232885, ENSG00000232920, ENSG00000232963, ENSG00000233047, ENSG00000233063, ENSG00000233098, ENSG00000233211, ENSG00000233243, ENSG00000233405, ENSG00000233723, ENSG00000233766, ENSG00000233797, ENSG00000233818, ENSG00000234087, ENSG00000234261, ENSG00000234446, ENSG00000234569, ENSG00000234636, ENSG00000235015, ENSG00000235050, ENSG00000235115, ENSG00000235408, ENSG00000235514, ENSG00000235610, ENSG00000235636,
ENSG00000235848, ENSG00000236176, ENSG00000236307, ENSG00000236347, ENSG00000237099, ENSG00000237139, ENSG00000237163, ENSG00000237234, ENSG00000237550, ENSG00000237705, ENSG00000237748, ENSG00000237786, ENSG00000237953, ENSG00000238242, ENSG00000238842, ENSG00000239280, ENSG00000239392, ENSG00000239519, ENSG00000239641, ENSG00000239719, ENSG00000240052, ENSG00000240132, ENSG00000241499, ENSG00000241690, ENSG00000241888,
ENSG00000242140, ENSG00000242531, ENSG00000243280, ENSG00000243568, ENSG00000244062, ENSG00000244124, ENSG00000244158, ENSG00000244167, ENSG00000245552, ENSG00000245694, ENSG00000245904, ENSG00000245958, ENSG00000248161, ENSG00000248215, ENSG00000248778, ENSG00000248881, ENSG00000249069, ENSG00000249245, ENSG00000249311, ENSG00000249333, ENSG00000249515, ENSG00000249742, ENSG00000249860, ENSG00000250194, ENSG00000250244,
ENSG00000250264, ENSG00000251011, ENSG00000251015, ENSG00000251204, ENSG00000251273, ENSG00000251309, ENSG00000251450, ENSG00000251492, ENSG00000251593, ENSG00000251614, ENSG00000251682, ENSG00000252438, ENSG00000252473, ENSG00000252569, ENSG00000252804, ENSG00000252839, ENSG00000252850, ENSG00000253217, ENSG00000253258, ENSG00000253454, ENSG00000253483, ENSG00000253552, ENSG00000253623, ENSG00000253861, ENSG00000254027,
ENSG00000254594, ENSG00000254638, ENSG00000254879, ENSG00000254887, ENSG00000255010, ENSG00000255059, ENSG00000255073, ENSG00000255144, ENSG00000255188, ENSG00000255200, ENSG00000255430, ENSG00000255443, ENSG00000255518, ENSG00000255641, ENSG00000255819, ENSG00000255972, ENSG00000256045, ENSG00000256098, ENSG00000256287, ENSG00000256351, ENSG00000256372, ENSG00000256464, ENSG00000256637, ENSG00000256667, ENSG00000256681,
ENSG00000256837, ENSG00000256948, ENSG00000256950, ENSG00000257221, ENSG00000257228, ENSG00000257345, ENSG00000257489, ENSG00000257643, ENSG00000257687, ENSG00000257848, ENSG00000257900, ENSG00000258038, ENSG00000258082, ENSG00000258086, ENSG00000258117, ENSG00000258290, ENSG00000258380, ENSG00000258392, ENSG00000258404, ENSG00000258529, ENSG00000258552, ENSG00000258611, ENSG00000258620, ENSG00000258754, ENSG00000258802,
ENSG00000259148, ENSG00000259196, ENSG00000259285, ENSG00000259288, ENSG00000259357, ENSG00000259404, ENSG00000259461, ENSG00000259467, ENSG00000259477, ENSG00000259545, ENSG00000259615, ENSG00000259641, ENSG00000259953, ENSG00000260000, ENSG00000260005, ENSG00000260282, ENSG00000260430, ENSG00000260565, ENSG00000260624, ENSG00000260657, ENSG00000260776, ENSG00000260778, ENSG00000260782, ENSG00000261265, ENSG00000261423,
ENSG00000261553, ENSG00000262294, ENSG00000262583, ENSG00000262759, ENSG00000262879, ENSG00000263293, ENSG00000263369, ENSG00000263809, ENSG00000264031, ENSG00000264289, ENSG00000264538, ENSG00000264662, ENSG00000266086, ENSG00000266416, ENSG00000267097, ENSG00000267168, ENSG00000267278, ENSG00000267417, ENSG00000267678, ENSG00000269014, ENSG00000269243, ENSG00000269514, ENSG00000269580, ENSG00000269590, ENSG00000269921,
ENSG00000270299, ENSG00000270378, ENSG00000270400, ENSG00000270799, ENSG00000270915, ENSG00000271177, ENSG00000271500, ENSG00000271511, ENSG00000271849, ENSG00000271938, ENSG00000272146, ENSG00000272384, ENSG00000272446, ENSG00000272508, ENSG00000272554, ENSG00000272888, ENSG00000273154, ENSG00000273272, ENSG00000273658, ENSG00000273701, ENSG00000274154, ENSG00000274197, ENSG00000274396, ENSG00000274666, ENSG00000274798,
ENSG00000274823, ENSG00000274864, ENSG00000274878, ENSG00000274915, ENSG00000275589, ENSG00000275613, ENSG00000275634, ENSG00000276150, ENSG00000276650, ENSG00000276690, ENSG00000276763, ENSG00000276771, ENSG00000277319, ENSG00000277408, ENSG00000277672, ENSG00000277752, ENSG00000278009, ENSG00000278215, ENSG00000278963, ENSG00000278977, ENSG00000279001, ENSG00000279021, ENSG00000279034, ENSG00000279054, ENSG00000279069,
ENSG00000279142, ENSG00000279164, ENSG00000279173, ENSG00000279176, ENSG00000279271, ENSG00000279390, ENSG00000279425, ENSG00000279502, ENSG00000279527, ENSG00000279531, ENSG00000279565, ENSG00000279576, ENSG00000279591, ENSG00000279628, ENSG00000279758, ENSG00000279989, ENSG00000280083, ENSG00000280092, ENSG00000280212, ENSG00000280221, ENSG00000280320, ENSG00000280378, ENSG00000280385, ENSG00000280453, ENSG00000280987,
ENSG00000281267, ENSG00000281469, ENSG00000281608, ENSG00000282774, ENSG00000283132, ENSG00000283142, ENSG00000283208, ENSG00000283219, ENSG00000283408, ENSG00000283472, ENSG00000283553, EOGT, EP300, EPB41L3, EPB41L5, EPCAM, EPDR1, EPGN, EPHA6, EPM2A, EPM2AIP1, EPN2-AS1, EPS15-AS1, EPS8, ERAP1,
ERAP2, ERBB2, ERBIN, ERC1, ERGIC2, ERLN, ERMN, ERN1, ESD, ESPL1, ESR1, ESRRG, ETNK1, ETV1, ETV5, EVI2B, EVI5, EWSR1, EXOC4, EXOC6, EXOSC8, EXTL3, EYA1, EYA3, EYA4,
EYS, FA2H, FAAP100, FABP5P5, FADS1, FAH, FAHD2A, FAM107B, FAM114A2, FAM117B, FAM13A, FAM174B, FAM184A, FAM204A, FAM221A, FAM222B, FAM227A, FAM227B, FAM230E, FAN1, FANCI, FARP1, FARP2, FARS2, FAT1,
FAT3, FAXDC2, FBN3, FBRS, FBXL20, FBXL5, FBXL8, FBXO11, FBXO27, FBXO32, FBXO38, FBXO41, FBXO46, FBXW7, FDPSP6, FER, FER1L6-AS1, FERMT2, FEZ2, FGD2, FGFBP3, FGFR1, FGFRL1, FHAD1, FHL1,
FHL2, FKBP14, FKBP7, FLAD1, FLNB, FLVCR1, FLVCR1-DT, FMN1, FMN2, FNDC3B, FNTA, FO393415.3, FOCAD, FOXA1, FOXN2, FOXO1, FOXO3, FOXP2, FPGS, FPR1, FPR3, FRA10AC1, FRMD6, FRYL, FST,
FSTL4, FSTL5, FTCDNL1, FTO, FUBP1, FURIN, FUT3, FUZ, FXR1, FYB1, FYCO1, FYN, G3BP2, GAB2, GABRA4, GABRA6, GAD1, GAK, GALK2, GALNS, GALNT13, GALNTL6, GANC, GAPDHP51, GARIN2,
GARNL3, GART, GAS2L3, GAS7, GASK1B-AS1, GATB, GC, GCLC, GCLM, GDE1, GDI2, GDPD4, GFI1B, GFRA3, GHITM, GID4, GIGYF2, GIMAP5, GIN1, GINS1, GIRGL, GIT2, GLI3, GLS, GLS2,
GLTC1, GLTP, GLYAT, GMPPA, GNAT3, GNB3, GNG12-AS1, GNG5, GNPDA2, GNPNAT1, GNRH1, GNS, GOLGA4-AS1, GOLM2, GON4L, GOT2P3, GPA33, GPATCH2, GPATCH4, GPATCH8, GPBP1, GPC5, GPC5-AS1, GPCPD1, GPM6A-AS1,
GPR141, GPR160, GPR161, GPR35, GPRASP3, GPRC5B, GPX3, GRAMD4P8, GRB2, GREB1, GREM1, GREM2, GRIK1-AS3, GRIK2, GRINA, GRK2, GRM5-AS1, GRWD1, GSAP, GSPT1, GSR, GSTM3, GTF3C3, GTF3C6P1, GTPBP1,
GTSF1, GZMA, H2AC13, H2AC16, H2AC6, H2AC8, H2AZ1, H2BC15, H2BC16P, H3C4, H3P42, H4C12, H4C16, H4C2, HACD3, HBS1L, HCG18, HCN3, HCRTR2, HDAC5, HDAC6, HDGF, HDLBP, HEATR5A-DT, HEATR6,
HECTD4, HELZ, HEMGN, HENMT1, HERC3, HERC4, HERC6, HERPUD2, HEXIM2, HEY2, HHIP, HIF1A, HIF1A-AS3, HIF1AN, HINT1, HIPK3, HLTF, HM13, HMCN1, HMGB2, HMGB3P31, HMGCR, HMGN1P6, HMOX2, HNRNPA1P64
